Organism: Homo sapiens
Source: miEAA, GO Annotations indirect mature

microRNAs (61):
- hsa-let-7b-5p
- hsa-miR-1277-5p
- hsa-miR-1324
- hsa-miR-149-5p
- hsa-miR-16-5p
- hsa-miR-186-5p
- hsa-miR-190a-3p
- hsa-miR-1972
- hsa-miR-26b-5p
- hsa-miR-29a-3p
- hsa-miR-29b-3p
- hsa-miR-29c-3p
- hsa-miR-3064-5p
- hsa-miR-3065-3p
- hsa-miR-3074-3p
- hsa-miR-3126-3p
- hsa-miR-3133
- hsa-miR-3150b-3p
- hsa-miR-342-5p
- hsa-miR-3617-3p
- hsa-miR-3652
- hsa-miR-383-3p
- hsa-miR-423-3p
- hsa-miR-4424
- hsa-miR-4430
- hsa-miR-4436a
- hsa-miR-4438
- hsa-miR-4446-3p
- hsa-miR-4477b
- hsa-miR-4492
- hsa-miR-4496
- hsa-miR-4498
- hsa-miR-4505
- hsa-miR-4524b-3p
- hsa-miR-4653-3p
- hsa-miR-4662a-3p
- hsa-miR-4700-3p
- hsa-miR-4717-5p
- hsa-miR-4721
- hsa-miR-4784
- hsa-miR-4794
- hsa-miR-5000-3p
- hsa-miR-5001-5p
- hsa-miR-5011-5p
- hsa-miR-510-5p
- hsa-miR-512-5p
- hsa-miR-551b-5p
- hsa-miR-5589-5p
- hsa-miR-561-5p
- hsa-miR-5787
- hsa-miR-606
- hsa-miR-608
- hsa-miR-6504-3p
- hsa-miR-6504-5p
- hsa-miR-6514-5p
- hsa-miR-664a-5p
- hsa-miR-6830-5p
- hsa-miR-6842-3p
- hsa-miR-6847-5p
- hsa-miR-7151-3p
- hsa-miR-762

microRNA set: peptide-serine-alpha-N-acetyltransferase activity (GO:1990189)
